Gene set: FAD pyr redox
Species: Homo sapiens
Database: Enrichr library Pfam InterPro Domains
Set type: genes whose proteins contain a domain or belong to a family
Resource: ftp://ftp.ebi.ac.uk/pub/databases/interpro/

Genes (14):
- DPYD (dihydropyrimidine dehydrogenase)
- AIFM2 (AIF family member 2, ferroptosis suppressor)
- SQOR (sulfide quinone oxidoreductase)
- PCYOX1 (prenylcysteine oxidase 1)
- PYROXD2 (pyridine nucleotide-disulphide oxidoreductase domain 2)
- TXNRD2 (thioredoxin reductase 2)
- GSR (glutathione-disulfide reductase)
- TXNRD1 (thioredoxin reductase 1)
- IPR013027
- FDXR (ferredoxin reductase)
- PYROXD1 (pyridine nucleotide-disulphide oxidoreductase domain 1)
- AIFM1 (apoptosis inducing factor mitochondria associated 1)
- AIFM3 (AIF family member 3)
- ETFDH (electron transfer flavoprotein dehydrogenase)
